# microcephaly, short stature, and limb abnormalities

Organism: Homo sapiens
Source: GenCC gene-disease validity submissions

Genes (1):
- DONSON (DNA replication fork stabilization factor DONSON): strong (autosomal recessive, Ambry Genetics); strong (autosomal recessive, Labcorp Genetics (formerly Invitae)) PMID:28191891 PMID:28630177; supportive (autosomal recessive, Orphanet) PMID:28191891 PMID:28630177

Identifier: MONDO:0060533
